microRNA set: GO0009925 basal plasma membrane
Species: Homo sapiens
Database: miEAA, miRWalk GO mature

microRNAs (66):
hsa-miR-218-5p, hsa-miR-21-5p, hsa-miR-129-5p, hsa-miR-449a, hsa-miR-199a-3p, hsa-miR-20a-5p, hsa-miR-17-5p, hsa-miR-92a-3p, hsa-miR-877-3p, hsa-miR-1-3p, hsa-miR-128-3p, hsa-miR-34a-5p, hsa-miR-24-3p, hsa-miR-638, hsa-miR-7-5p, hsa-miR-34c-5p, hsa-miR-34b-5p, hsa-miR-19a-3p, hsa-miR-93-5p, hsa-miR-562, hsa-miR-31-5p, hsa-miR-34b-3p, hsa-miR-15b-5p, hsa-miR-26a-5p, hsa-miR-615-3p,
hsa-miR-199a-5p, hsa-miR-19b-3p, hsa-miR-23b-3p, hsa-miR-125a-5p, hsa-miR-26b-5p, hsa-miR-200a-3p, hsa-miR-194-5p, hsa-miR-302c-3p, hsa-let-7e-5p, hsa-miR-206, hsa-miR-215-5p, hsa-miR-155-5p, hsa-miR-30a-5p, hsa-miR-181b-5p, hsa-miR-192-5p, hsa-miR-18a-3p, hsa-miR-124-3p, hsa-miR-429, hsa-miR-130a-3p, hsa-miR-449b-5p, hsa-miR-324-5p, hsa-miR-27a-3p, hsa-miR-33a-5p, hsa-miR-200b-3p, hsa-miR-340-5p,
hsa-miR-133b, hsa-miR-9-5p, hsa-miR-141-3p, hsa-miR-100-5p, hsa-miR-200c-3p, hsa-miR-181c-5p, hsa-miR-1303, hsa-miR-484, hsa-let-7b-5p, hsa-miR-103a-3p, hsa-miR-335-5p, hsa-miR-320a-3p, hsa-miR-126-3p, hsa-miR-93-3p, hsa-miR-106b-5p, hsa-miR-32-5p
